Gene set: Kaposiform Hemangioendothelioma
Species: Homo sapiens
Database: Enrichr library Rare Diseases AutoRIF ARCHS4 Predictions
Set type: genes associated with a disease
Resource: https://amp.pharm.mssm.edu/geneshot/

Genes (200):
PLXNB2, MMRN2, METRNL, GRN, KIAA2013, SPTBN1, MAP3K11, TBC1D9B, ATRN, SEC61A1, CTSZ, EMILIN1, EHD1, CIC, TGOLN2, NDST1, PLEKHO2, GNS, CTDSP1, FOSL2, PLEKHM2, ABR, TNIP1, UPF1, MINK1,
NID1, JCAD, BCL3, RRBP1, FLII, RAB7B, ARHGAP31, SDF4, TMBIM1, ARL8A, P4HB, ARAP1, PPARD, CDH5, GAA, MCAM, CTSA, CD81, DPP7, LGALS9, SELENOP, CDC42BPB, PFKFB3, TMEM127, CHPF2,
SORBS3, MAN2B1, MYO9B, FLVCR2, MGAT4B, SPHK1, CTSB, TGFBR2, FAM20C, TNS2, NUCB1, UNC93B1, SBNO2, LAMB2, ROBO4, GSN, C1QA, NCOR2, MMP19, GNAI2, TNS3, TSPAN4, GNA12, FCGRT, CTSD,
SLC66A2, ABHD12, ISY1-RAB43, PECAM1, CD163, REXO1, TIMP2, TMEM259, AKT1, LAMP1, MVP, CD93, MGAT1, EMILIN2, NAGLU, PNPLA6, CAPNS1, WDR81, PLCB3, CYFIP1, ARHGEF2, LRP10, PIP5K1C, CLPTM1, LASP1,
SUPT6H, TICAM1, AMPD3, ACP2, ZDHHC5, APH1A, CSF1R, IL13RA1, PLAUR, ZSWIM8, ACVRL1, TNFRSF1A, SQOR, RAPGEF1, SEPTIN9, PPP1R12C, MYH9, TMEM63B, HEXB, ARHGEF10L, MOGS, CEBPB, WDR1, SZRD1, HDLBP,
ZNF710, PIM3, TPCN1, GAK, SCAF1, SLC12A4, TFE3, ANXA11, EHD4, AP1B1, CHMP4B, C1QC, VAC14, TLN1, TJP2, DRAM1, NBL1, RRAS, KHNYN, GRINA, TBC1D2B, PACSIN2, GASK1B, CAPZB, EPAS1,
TOM1, STAB1, RAB35, LRRC32, ABCC1, TRIP10, PLXND1, ARHGEF11, ADGRA2, NINJ1, MMP14, ZYX, OGFR, GRAMD1A, MGLL, ZC3H7B, ENG, INF2, TAOK2, ANAPC2, USF2, HSPG2, MYO1C, MAPKAPK2, SPSB1,
PDGFB, H6PD, GRAMD4, TTYH3, PHRF1, ANPEP, SIRPA, LRP1, SRC, ICAM1, PXDC1, SLC38A10, SLC15A3, CREG1, ABCD1, PSAP, SELENON, ANO6, DNM2, TPP1, RAB5C, FURIN, CLCN7, SIGLEC1, NECTIN2
